Organism: Mus musculus
Source: miEAA, GO Annotations indirect mature

microRNAs (37):
mmu-miR-106a-5p, mmu-miR-106b-5p, mmu-miR-124-3p, mmu-miR-149-5p, mmu-miR-15a-5p, mmu-miR-17-5p, mmu-miR-181a-5p, mmu-miR-186-5p, mmu-miR-1927, mmu-miR-206-3p, mmu-miR-20a-5p, mmu-miR-20b-5p, mmu-miR-210-3p, mmu-miR-291b-3p, mmu-miR-3065-5p, mmu-miR-324-3p, mmu-miR-340-5p, mmu-miR-344d-3p, mmu-miR-344e-3p, mmu-miR-362-5p, mmu-miR-410-3p, mmu-miR-425-5p, mmu-miR-466d-5p, mmu-miR-466f, mmu-miR-466f-3p,
mmu-miR-466i-5p, mmu-miR-466k, mmu-miR-466l-3p, mmu-miR-466l-5p, mmu-miR-467f, mmu-miR-5101, mmu-miR-582-5p, mmu-miR-669b-5p, mmu-miR-669f-3p, mmu-miR-758-3p, mmu-miR-9-5p, mmu-miR-93-5p

microRNA set: transcription regulator activity (GO:0140110)
